Structure: foregut-midgut junction
Species: Mus musculus
Database: Alliance of Genome Resources curated wild-type expression
Identifier: EMAPA:16363
Parent terms: part of gut
Child terms with annotated genes: foregut-midgut junction mesenchyme (100); foregut-midgut junction mesentery (1); biliary bud (19); foregut-midgut junction epithelium (489); foregut-midgut junction vascular element (2); hepatic primordium (154); foregut-midgut junction gland (3158); pancreas primordium (194); pancreas (3158); foregut-midgut junction lumen (5); foregut-midgut junction endoderm (15); foregut-midgut junction duodenum (6); foregut-midgut junction mucosa (489)
Aspect: anatomical structure
Further genes annotated only to more specific terms: 3146

Genes expressed here (182):
- AA986860: (TS23, RNA in situ) PMID:21267068
- Abhd11: (TS23, RNA in situ) PMID:21267068
- Acat2: (TS23, RNA in situ) PMID:21267068
- Acot1 (acyl-CoA thioesterase 1): (TS23, RNA in situ) PMID:21267068
- Acsl1: (TS23, RNA in situ) PMID:21267068
- Adamdec1: (TS23, RNA in situ) PMID:21267068
- Adgre5 (adhesion G protein-coupled receptor E5): (TS23, RNA in situ) PMID:21267068
- Adgrg1: (TS23, RNA in situ) PMID:21267068
- Adk: (TS23, RNA in situ) PMID:21267068
- Afp (alpha fetoprotein): (TS23, RNA in situ) PMID:21267068
- Ak2: (TS23, RNA in situ) PMID:21267068
- Akr1c13: (TS23, RNA in situ) PMID:21267068
- Alb: (TS16, RT-PCR) PMID:18023262
- Aldoart2: (TS23, RNA in situ) PMID:21267068
- Ambp (alpha 1 microglobulin/bikunin precursor): (TS13, RNA in situ) PMID:12204273
- Ankrd17 (ankyrin repeat domain 17): (TS13, knock-in reporter) PMID:11165478
- Anxa11: (TS23, RNA in situ) PMID:21267068
- Anxa4: (TS23, RNA in situ) PMID:21267068
- Ap1m2: (TS23, RNA in situ) PMID:21267068
- Apela: (TS14, RNA in situ) PMID:20153842
- Asb2: (TS23, RNA in situ) PMID:21267068
- Atoh1: (TS23, RNA in situ) PMID:21267068
- B4galnt1: (TS23, RNA in situ) PMID:21267068
- Bdh1: (TS23, RNA in situ) PMID:21267068
- Blnk: (TS23, RNA in situ) PMID:21267068
- Bub1: (TS23, RNA in situ) PMID:21267068
- C4bp: (TS23, RNA in situ) PMID:21267068
- Ccn2: (TS22, immunohistochemistry) PMID:10595311
- Cd34: (TS23, RNA in situ) PMID:21267068
- Cd9: (TS23, RNA in situ) PMID:21267068
- Cdh1: (TS14, immunohistochemistry) PMID:11784004
- Cdh17: (TS23, RNA in situ) PMID:21267068
- Cdh2: (TS23, RNA in situ) PMID:21267068
- Cdx2: (TS17, immunohistochemistry) PMID:26440894; (TS13, immunohistochemistry) PMID:26440894
- Cflar: (TS23, RNA in situ) PMID:21267068
- Cldn7: (TS23, RNA in situ) PMID:21267068
- Cldn8: (TS23, RNA in situ) PMID:21267068
- Clec2e: (TS23, RNA in situ) PMID:21267068
- Clmn: (TS23, RNA in situ) PMID:21267068
- Cnn1: (TS23, RNA in situ) PMID:21267068
- Col14a1: (TS23, RNA in situ) PMID:21267068
- Cyld: (TS23, RNA in situ) PMID:21267068
- Dach2: (TS15, RT-PCR) PMID:18023262
- Dact2: (TS23, RNA in situ) PMID:21267068
- Dner: (TS23, RNA in situ) PMID:21267068
- Ednrb: (TS23, RNA in situ) PMID:21267068
- Eps8l2: (TS23, RNA in situ) PMID:21267068
- F8a: (TS23, RNA in situ) PMID:21267068
- Faah: (TS23, RNA in situ) PMID:21267068
- Fbxl22: (TS23, RNA in situ) PMID:21267068
- Fdft1: (TS23, RNA in situ) PMID:21267068
- Folr1: (TS23, RNA in situ) PMID:21267068
- Foxa2: (TS14, immunohistochemistry) PMID:12781686; (TS15, RNA in situ) PMID:12351178
- Foxo1: (TS15, RT-PCR) PMID:18023262
- Galnt18 (polypeptide N-acetylgalactosaminyltransferase 18): (TS23, RNA in situ) PMID:21267068
- Gata4: (TS13, immunohistochemistry) PMID:15767668
- Gata6: (TS13, RNA in situ) PMID:15767668
- Gbp10: (TS23, RNA in situ) PMID:21267068
- Gbp6: (TS23, RNA in situ) PMID:21267068
- Gcg: (TS14, immunohistochemistry) PMID:17928203; (TS17, immunohistochemistry) PMID:7901001; 1 more
- Gip: (TS16, RT-PCR) PMID:21270265; (TS15, RT-PCR) PMID:21270265
- Gipr: (TS15, RT-PCR) PMID:21270265
- Glp2r (glucagon-like peptide 2 receptor): (TS23, RNA in situ) PMID:21267068
- Gna14: (TS23, RNA in situ) PMID:21267068
- Gpx2: (TS23, RNA in situ) PMID:21267068
- Gpx3: (TS23, RNA in situ) PMID:21267068
- Gpx7 (glutathione peroxidase 7): (TS23, RNA in situ) PMID:21267068
- Gstm1: (TS23, RNA in situ) PMID:21267068
- H2-T10: (TS23, RNA in situ) PMID:21267068
- H2-T22: (TS23, RNA in situ) PMID:21267068
- Hhex: (TS15, RNA in situ) PMID:12351178; (TS13, RNA in situ) PMID:11044484; 2 more
- Hkdc1: (TS23, RNA in situ) PMID:21267068
- Hnf1a: (TS17, RT-PCR) PMID:17448459
- Hnf1b: (TS14, RNA in situ) PMID:1685890; (TS15, immunohistochemistry) PMID:17996499
- Hook2: (TS23, RNA in situ) PMID:21267068
- Hprt1: (TS23, RNA in situ) PMID:21267068
- Hsd17b2: (TS23, RNA in situ) PMID:21267068
- Iars1: (TS23, RNA in situ) PMID:21267068
- Ifi30: (TS23, RNA in situ) PMID:21267068
- Ifitm1: (TS15, RNA in situ) PMID:14516695
- Ifnlr1: (TS23, RNA in situ) PMID:21267068
- Igsf5: (TS23, RNA in situ) PMID:21267068
- Ins1: (TS17, RT-PCR) PMID:1811941
- Irf6: (TS23, RNA in situ) PMID:21267068
- Irx5: (TS15, RT-PCR) PMID:18023262
- Isl1: (TS15, RT-PCR) PMID:18023262; (TS17, RT-PCR) PMID:17448459
- Kdr: (TS15, RNA in situ) PMID:23951403; (TS14, RNA in situ) PMID:23951403
- Klf5: (TS23, RNA in situ) PMID:21267068
- Krt7: (TS23, RNA in situ) PMID:21267068
- Krt8: (TS23, RNA in situ) PMID:21267068
- Lgals3bp: (TS23, RNA in situ) PMID:21267068
- Liph: (TS23, RNA in situ) PMID:21267068
- Lsr: (TS23, RNA in situ) PMID:21267068
- Mapkapk3: (TS23, RNA in situ) PMID:21267068
- Marveld2: (TS23, RNA in situ) PMID:21267068
- Mgll: (TS23, RNA in situ) PMID:21267068
- Mgst1: (TS23, RNA in situ) PMID:21267068
- Mgst3: (TS23, RNA in situ) PMID:21267068
- Mir218-1: (TS15, RT-PCR) PMID:19913497
- Mir218-2: (TS15, RT-PCR) PMID:19913497
- Mir495: (TS15, RT-PCR) PMID:19913497
- Misp: (TS23, RNA in situ) PMID:21267068
- Mmd: (TS23, RNA in situ) PMID:21267068
- Mnx1: (TS14, immunohistochemistry) PMID:12781686; (TS15, RT-PCR) PMID:18023262
- Msln (mesothelin): (TS23, RNA in situ) PMID:21267068
- Msmo1: (TS23, RNA in situ) PMID:21267068
- Mthfd1l: (TS23, RNA in situ) PMID:21267068
- Mtmr7: (TS23, RNA in situ) PMID:21267068
- Myt1: (TS14, immunohistochemistry) PMID:17928203; (TS13, immunohistochemistry) PMID:17928203
- Nefl: (TS23, RNA in situ) PMID:21267068
- Neurog3: (TS14, RNA in situ) PMID:18924236; (TS17, RNA in situ) PMID:18924236; 4 more
- Nipal3: (TS23, RNA in situ) PMID:21267068
- Nkx2-2: (TS17, RT-PCR) PMID:17448459
- Nkx2-5: (TS17, RNA in situ) PMID:15329346
- Nkx2-6: (TS15, RNA in situ) PMID:9545560; (TS19, RNA in situ) PMID:9545560
- Nkx6-1: (TS17, RT-PCR) PMID:17448459; (TS14, immunohistochemistry) PMID:18347078
- Nkx6-2: (TS17, RNA in situ) PMID:16326147
- Nkx6-3: (TS17, RNA in situ) PMID:16326147
- Nop14: (TS23, RNA in situ) PMID:21267068
- Ogn: (TS23, RNA in situ) PMID:21267068
- Olfml3: (TS23, RNA in situ) PMID:21267068
- Onecut1: (TS15, RNA in situ) PMID:12351178; (TS14, immunohistochemistry) PMID:12781686; 2 more
- Onecut2: (TS14, RNA in situ) PMID:12971999
- Or2y7: (TS23, RNA in situ) PMID:21267068
- Ovol1: (TS23, RNA in situ) PMID:21267068
- P2rx1: (TS23, RNA in situ) PMID:21267068
- Pamr1: (TS23, RNA in situ) PMID:21267068
- Pank1: (TS23, RNA in situ) PMID:21267068
- Pcbd1: (TS23, RNA in situ) PMID:21267068
- Pcsk9: (TS23, RNA in situ) PMID:21267068
- Pdk1: (TS23, RNA in situ) PMID:21267068
- Pdx1: (TS14, RNA in situ) PMID:19896480; (TS17, knock-in reporter) PMID:26440894; 20 more
- Pip4k2a: (TS23, RNA in situ) PMID:21267068
- Plpp3 (phospholipid phosphatase 3): (TS14, knock-in reporter) PMID:19123136
- Pola2: (TS23, RNA in situ) PMID:21267068
- Polr3e: (TS23, RNA in situ) PMID:21267068
- Ppy: (TS17, RT-PCR) PMID:1811941; (TS17, RT-PCR) PMID:17448459
- Proser2: (TS23, RNA in situ) PMID:21267068
- Prox1: (TS14, knock-in reporter) PMID:12351178
- Prpf18: (TS23, RNA in situ) PMID:21267068
- Prr15: (TS23, RNA in situ) PMID:21267068
- Ptf1a: (TS14, immunohistochemistry) PMID:18347078; (TS13, immunohistochemistry) PMID:18347078
- Rarb: (TS23, RNA in situ) PMID:21267068
- Rassf7: (TS23, RNA in situ) PMID:21267068
- Rbm47: (TS23, RNA in situ) PMID:21267068
- Rbm48: (TS23, RNA in situ) PMID:21267068
- Rbp4: (TS23, RNA in situ) PMID:21267068
- Rbpms: (TS23, RNA in situ) PMID:21267068
- Rcsd1: (TS23, RNA in situ) PMID:21267068
- Rela: (TS23, RNA in situ) PMID:21267068
- Rfx6: (TS17, immunohistochemistry) PMID:20040487
- Rnf186 (ring finger protein 186): (TS23, RNA in situ) PMID:21267068
- Sack1f: (TS23, RNA in situ) PMID:21267068
- Sel1l3: (TS23, RNA in situ) PMID:21267068
- Sephs2: (TS23, RNA in situ) PMID:21267068
- Serpina1d (serine (or cysteine) peptidase inhibitor, clade A, member 1D): (TS23, RNA in situ) PMID:21267068
- Serpinb1b: (TS23, RNA in situ) PMID:21267068
- Shtn1: (TS23, RNA in situ) PMID:21267068
- Slc16a1: (TS23, RNA in situ) PMID:21267068
- Slc28a2: (TS23, RNA in situ) PMID:21267068
- Slc44a3: (TS23, RNA in situ) PMID:21267068
- Slc9a1: (TS23, RNA in situ) PMID:21267068
- Smarce1: (TS15, RT-PCR) PMID:18023262
- Snap91: (TS23, RNA in situ) PMID:21267068
- Sox11: (TS15, RNA in situ) PMID:12815626; (TS17, RNA in situ) PMID:12815626
- Sox15: (TS17, RT-PCR) PMID:17448459
- Sox17: (TS14, RNA in situ) PMID:19913509
- Sox8: (TS17, knock-in reporter) PMID:12815626
- Sox9: (TS17, RT-PCR) PMID:17448459; (TS13, immunohistochemistry) PMID:26440894
- Spink1: (TS15, knock-in reporter) PMID:18386042
- Sst (somatostatin): (TS17, RT-PCR) PMID:1811941
- Stambpl1: (TS23, RNA in situ) PMID:21267068
- Supt20: (TS23, RNA in situ) PMID:21267068
- Syt1: (TS23, RNA in situ) PMID:21267068
- Thbd: (TS23, RNA in situ) PMID:21267068
- Tmprss4: (TS23, RNA in situ) PMID:21267068
- Trim31: (TS23, RNA in situ) PMID:21267068
- Tubb5: (TS17, RT-PCR) PMID:11685688
- Ugt1a6b: (TS23, RNA in situ) PMID:21267068
- Uqcr10: (TS23, RNA in situ) PMID:21267068
- Wdr31: (TS23, RNA in situ) PMID:21267068
- Yap1 (yes-associated protein 1): (TS14, immunohistochemistry) PMID:40081783
